Organism: Rattus norvegicus
Source: Gene Ontology annotations
Aspect: biological process
Evidence codes: ISO sequence orthology

Shown not to apply (1):
- Bmpr1a (bone morphogenetic protein receptor type 1A): involved in, ISO

GO term: regulation of neural crest cell differentiation
Any process that modulates the frequency, rate or extent of neural crest cell differentiation.
Identifier: GO:1905292
Parent terms: is a regulation of stem cell differentiation
Regulates: regulates neural crest cell differentiation
